Organism: Homo sapiens
Source: MSigDB 2026.2.Hs, KEGG legacy pathways

Members (19):
- ACOX1 (acyl-CoA oxidase 1)
- ACOX3 (acyl-CoA oxidase 3, pristanoyl)
- FADS2 (fatty acid desaturase 2)
- JMJD7-PLA2G4B (JMJD7-PLA2G4B readthrough)
- PLA2G10 (phospholipase A2 group X)
- PLA2G12A (phospholipase A2 group XIIA)
- PLA2G12B (phospholipase A2 group XIIB)
- PLA2G1B (phospholipase A2 group IB)
- PLA2G2A (phospholipase A2 group IIA)
- PLA2G2C (phospholipase A2 group IIC)
- PLA2G2D (phospholipase A2 group IID)
- PLA2G2E (phospholipase A2 group IIE)
- PLA2G2F (phospholipase A2 group IIF)
- PLA2G3 (phospholipase A2 group III)
- PLA2G4A (phospholipase A2 group IVA)
- PLA2G4B (phospholipase A2 group IVB)
- PLA2G4E (phospholipase A2 group IVE)
- PLA2G5 (phospholipase A2 group V)
- PLA2G6 (phospholipase A2 group VI)

Gene list: KEGG_ALPHA_LINOLENIC_ACID_METABOLISM
alpha-Linolenic acid metabolism
Exact source: hsa00592
